# Rectal Prolapse

Organism: Homo sapiens
Source: DisGeNET, all sources
Class: Disease or Syndrome

Score 0.1 to 0.3 (23):
BMPR1A, CFTR, ELN, FCGR2A, GTF2I, LIG4, LIMK1, PTEN, RFC2, RPS6KA3, STK11, TGFB1, CLIP2, NAA10, LTBP4, BAZ1B, GTF2IRD1, TAB2, TBL2, MLXIPL, BCOR, NSUN2, CCBE1

Score below 0.1, mostly text-mined (23):
EPHB2, GPR4, IL10, MMP1, MSMB, PLAU, MAPK1, PSPN, PSPH, REG1A, STXBP3, TIMP1, TNXA, TNXB, TCL1A, TCL1B, GAB2, RIDA, FBLN5, CRIM1, MRTFA, RAPH1, BPIFA2

UMLS: C0034888
